# MHH-PREB-1

Organism: Homo sapiens
Source: Harmonizome dataset COSMIC Cell Line Gene Mutation Profiles
Set type: cell line
Association: gene-cell line associations by mutation of gene in cell line
Measurement: gene mutation by data aggregation

Genes (2371):
ZNF433, IFNA13, GEN1, ACTB, GAREM2, DTX1, NDNF, VAT1L, EPB41L3, SLC4A3, ANK1, NADK, CCDC74B, ZSCAN1, LONP1, AUNIP, DNAH3, FMN2, BCAS1, UPK1B, LOC541473, TRIM16, PPT2, PML, CHRNG,
RAB11FIP5, CYP2A6, TTLL11, RRM1, P4HA2, NCAPD3, MALT1, PPP1R1B, ARSA, VWF, PLEKHG2, MYADML2, MLLT3, PWWP2B, GALNT16, DDIT4, DPH6, DDX3X, CD46, AKAP9, SLC6A5, GLIS2, FITM1, CCNK, BAK1,
SLC18A2, TLK2, BNC2, TMEM8B, VPS13C, GALNT11, BEND3, TMEM144, ACADVL, MAP1S, TANGO6, HCN1, SH3BP1, CNGA3, HHLA1, SLC45A4, VCL, ABHD2, SRC, SNX29, CCKBR, SF3B6, FAT2, DHX40, PITX1,
EXOC7, OSCP1, CDH23, ZNF772, CMKLR1, ZDBF2, FAM53C, RSPH10B2, STARD7, ABCA2, TBC1D10B, CILP2, TXNRD2, SLX4, CYP2A13, CPT1B, ESS2, ZNF195, GPR85, CKMT2, ABCE1, KCTD16, PPIL6, PRB4, PEX14,
SFRP5, ZNF43, FAM177B, RTBDN, TCP11, FOXC2, ITPR1, SLC3A2, RPRD2, ANXA4, SPATA31A6, OR4N2, CEP350, DCC, COL11A2, SS18L1, PDE4DIP, TRPA1, OR6C76, WDR43, KIAA0753, MARCHF2, PABPC3, ZNF181, PRTG,
DOCK5, GSG1, SETD3, SAFB2, CCL2, GTF2I, ANKRD44, LOXL2, OTUD7B, DUOX1, WWP2, ZNF135, HTR1B, CACNA2D1, OR7G2, NLRP4, LRCH3, RAB3GAP1, SQOR, HLX, OR3A3, PSMC3, ADAM23, DPEP1, ALDH1A2,
DENND3, SMG9, INPP5F, PNPLA5, KMT2D, KCTD5, IL11RA, SEC24D, PCDHA13, WNT2, DBF4, MAB21L2, DNAJA3, UGT1A5, PCDHGA3, SIRAL2, CALCRL, ADAMTS17, ARHGAP35, SEMA4G, MRAP, KIAA1755, TBX4, CEP63, IL27RA,
ZNF8, UNC13C, VPS35, AGT, RIN1, C6, ALMS1, SMTN, ZNF649, SIKE1, TMEM201, ARL6IP4, TSHZ3, CNTNAP3, SLC25A21, NOP14, BCORL1, VSIG8, PROKR2, LRRTM1, HOOK1, GOLIM4, SUCLA2, GLOD5, RTN2,
SC5D, USO1, AASDH, CYP4A22, ALKBH4, WIPF2, AHNAK2, EML5, APOL5, ABCA4, KIF7, BMI1, NLRP5, ERF, TEP1, UVRAG, PTP4A3, PTPRS, PDLIM7, TACR2, MDN1, ANO2, PPAT, ABL2, POLR2A,
PTPRB, ITIH5, LPA, NUPR1, ARHGEF1, CTSW, VPS13D, MUC3A, LRRTM3, CNOT2, SLC5A7, CARD8, REV3L, GTF2A1, TAOK3, PCDHGA4, HYDIN, CAPS, FGB, CLEC3A, FASN, SIAE, USP31, PTPRU, GPR137B,
BBS10, MMP9, QRICH2, CCDC88C, PPME1, RASGRP3, GAPDHS, PODXL2, SAMD8, TMEM131, MAS1L, LRRC53, ARSB, OR1E1, MCRS1, LILRB1, CR1, RANBP3L, WIPF3, SLIT1, TMEM50A, INTS14, HSPA12A, MXRA5, TNFRSF9,
HIPK1, ISYNA1, SULF2, MYH11, SARDH, SEPHS1, CHST4, SEPTIN2, CHSY1, EYS, TTI1, ZNF425, ELAVL3, SMAD1, TUBB8, DOK1, FHIP1B, BTNL8, ENG, PRKG1, EDAR, SAMD9L, MECP2, SMARCB1, NCOA4,
UPF3A, RPE65, MGAT4A, FOXP1, EEF2K, RBBP6, DOCK6, USF3, CCIN, WASHC4, EPC2, AFAP1L1, MAPK8IP3, SUSD2, EXOC6, IPO4, KEL, RPGR, HIVEP1, INTS5, H3C13, ZFHX4, TNIK, RREB1, CEPT1,
LNPEP, WBP4, PRSS36, CNGB3, TRIP12, FOXP4, UPF2, WAPL, BBS9, TPPP, PCNX2, RASA3, WDR38, GSS, PHF20L1, IGF2R, NCBP1, GABBR2, TXNDC12, SH3RF1, CDC50B, GSE1, PKHD1L1, RPS26, MYH6,
ANKS1B, EPB41, LHFPL4, CCDC6, PCDH8, CCDC33, TSPYL4, ZHX3, RAPH1, WASF3, TLL2, ACVR1, IQCB1, ZNF816, CLEC16A, NEFL, SALL2, PCDHB6, PURB, KCNQ3, MDM2, TMX3, MCM2, MED25, NUAK2,
GPR101, ZNF48, SON, NALCN, DMPK, H3C7, NIFK, CHD2, PCDHA5, PUM2, TAGLN3, OTOGL, KCNQ1, NMRAL1, CYP2F1, GTPBP10, ARNT, MAT1A, KRT82, CLPX, NPY2R, LRP1B, QKI, EVX2, KDM1B,
TRDN, SEZ6L, TMEM200C, FREM3, ARHGAP44, MACF1, ABTB3, GPS1, MPPED1, CCT7, AOX1, ZC4H2, MYBPC1, OC90, SNTB1, PHKB, EIF3B, EIF3I, SEC23IP, DNAH12, SERPINC1, ERBB3, SPAG6, BRD8, LAMC2,
TSHR, APC2, TMPRSS9, SF3B5, MAP3K14, EBAG9, PGAP1, KIF14, SBNO2, EHMT2, PBX2, BCAT1, EPRS1, EIF2AK4, MAST1, CCT8L2, KDR, YLPM1, LRRC17, NTN3, DCHS1, MDH1B, PDE10A, RAP1GAP, SPDL1,
CCDC93, PCDHGA1, DNAAF4, CEACAM19, DAB1, PTGER4, SMARCA2, DLG2, PLCH2, SVEP1, LIMK1, ENTPD8, FERMT3, INSIG1, GRIK5, MPL, LAMB1, HADHA, EIF3F, ABTB2, AHCY, RAB3D, MED27, MAFG, WDR33,
FXR2, MGAT3, PALM3, RAD54L2, PTBP2, CYSLTR1, ACVR1C, FAM50A, SSTR1, RALGAPB, SCUBE3, VPS13A, CCDC102B, CMIP, BUB1B, IGSF3, MKI67, BARHL2, PLBD1, MREG, PRMT8, ZNF746, MSH2, RHEB, MAST2,
FAM13C, PSD2, GPR179, CDYL, TMOD1, ZNF652, EGR1, PIK3CA, ECI2, ZFPM1, LRP2, ZBTB20, USP48, RBL2, GTF2H3, TECPR1, EFCAB7, TAF6L, CNTNAP2, WDR37, ZNF326, PTGDR, METTL2A, AAAS, PDZRN4,
PIWIL3, RSPH6A, SMARCA1, EPHA2, SYNJ1, TGOLN2, FBF1, PMEL, NELL1, ADH1B, TNRC6A, PARP14, WASF2, MMP28, TSHZ1, GTF3C1, ITGA8, CHRNB1, APC, SGSM3, NET1, BTN3A3, ADRM1, TNNI3K, PPP1R3A,
MUC6, TRIB1, TANC2, CLCN7, PYM1, GP6, SERPINF2, CCSER1, SLC22A3, DLGAP1, MUC12, SULT1E1, FAM186B, PCDH9, SLC9A3, R3HDM2, SIGLEC12, TPO, TMEM132A, SLC4A1, KIDINS220, PSG1, TF, RTKN2, MAGEH1,
TMCO4, UBE3B, EPHA8, TMEM165, IL21R, ST8SIA6, FARS2, CCT5, FAM24B, ZNF512, KCTD3, NKD2, GHRL, NDST2, PCDH20, PLEKHA6, MAPKAPK3, TMEM79, PALMD, OR2T1, HTT, CNTNAP5, ZBTB5, HAUS4, STRC,
KRT74, NOTO, ROBO1, AASS, XPO5, GAB1, MED23, PDCD7, IL3, TBC1D2, RAD51D, SUMO4, RANBP2, DHX8, GOLGA4, OR51D1, XIRP1, KCNH7, SHPK, GOLGA6B, ADD2, GPX7, OXSR1, CADM2, ACSL6,
USP54, ATP9B, PPP6R1, TATDN1, UPF1, RBM26, AQP7, OLFML3, PSMA8, CSDE1, ABCD2, NSMAF, EPN3, ARID1A, PLEKHG4B, MRPL15, DNAH8, LUC7L3, NAPSB, HDAC7, CPAMD8, RMDN2, GALNT3, KCNH6, SLC18A1,
ESYT3, TUBA3D, LIMD1, ORC4, SRCAP, ZC3H8, RYR2, MOXD1, FOXD4, PRRC1, DSN1, PROM2, PRRC2C, RBBP8, OR7E24, POSTN, RSL1D1, SPIC, ACTR5, PREP, OSBPL5, CNGA4, ITGA4, TMEM82, CACNA2D3,
TBL2, DDX39A, TIPRL, PSMD2, CLPTM1, CCL11, LRRK1, CHPT1, UNC5C, TXLNA, ASCC2, ESR2, TPD52, MCM7, AGBL1, AMPD1, MYOG, ADAMTSL2, BMP2, GABRA5, SPDYE3, ZNF404, PDE7B, OR5D13, LY86,
NEO1, SCN5A, ADCY6, SDK2, ACSBG2, MTF1, C1QTNF3, MASP1, MTCL1, WBP1, PAM, SLC5A1, CHRM4, CSMD3, GIGYF2, EPHX3, CALCB, COX18, PANX1, OTX2, ATP5F1EP2, PDE6B, TDRD12, UBE2G2, CLTA,
STARD13, GNB1L, USP26, XRCC6, SDR9C7, ZNF106, DLEC1, MYO10, OSBPL2, MYO1E, SYT13, PAK1IP1, DNAH14, PRKY, KLHL18, TGFBR2, CD247, CHN2, DISP3, SETD2, EVL, TIMM22, MAPK12, MED12L, PHLDB3,
DRC1, KIF1B, HELZ2, OR1N1, GIGYF1, SCN11A, ZNF420, SNRNP200, LGI2, COL25A1, DCP1B, EPHB1, TSPO2, PLXND1, DPP7, MPRIP, NOX5, GLI2, FCHSD2, DOC2A, SYTL2, VPS39, ABCA13, SPTB, KAT2A,
TWF1, NTN4, AIRE, ZNF778, MROH2A, MMUT, IRGC, COL6A2, ZCWPW2, RCOR3, H2BC14, PABPC4, ARFGEF2, PNPLA8, PIK3C2B, UBR5, TRAP1, ZNF219, CNTN3, ZNF141, MCHR1, LMAN1L, SHC1, KDM3A, CACFD1,
SERBP1, SHF, ARIH2, USP1, ALPG, WDR36, RPAP1, CYFIP1, RUFY4, GGA2, BLOC1S3, FBN1, NFKBIZ, PRAG1, ZNF616, PROKR1, ASH1L, DDX12P, ERICH6, HEATR5B, ANK2, KAT8, SHISA6, LRRC8A, NKX6-1,
VRTN, SH2D4B, CRABP1, TECPR2, FERMT2, PRDM10, LARGE1, CDK13, HIVEP2, GRM1, ZNF14, PTK2B, PNPLA3, WDR4, PSMD3, TLL1, B4GALT6, PEX7, RAI1, CCR6, TRAF3, OLA1, OR4S1, ADD1, MUC4,
IMPG1, KIFC1, ITGA7, USP19, KCTD8, LCE1B, KCNN4, ZNF790, CUX2, TARDBP, BTBD7, DENND4A, XPO6, ZNF251, NPPA, DNAJC13, RAD51B, EXOC3L2, ZNF791, CRIPAK, LEMD3, CSGALNACT2, ACE, MAP9, SCN9A,
CENPE, IFI44, ZNF653, TNNT3, KIF5B, FBLN1, RXFP4, TNF, AP2B1, AHNAK, ARHGEF19, RAB35, ASS1, GOLGA6C, BPIFC, KLHL11, DPPA3, AMT, UNC80, RAPGEF2, SLC7A1, TNR, SNCB, NCF4, TLR9,
ITGA6, NRG2, KRT39, MEGF6, TTN, NGFR, SPEN, BDH2, COL19A1, ZSCAN29, CWC25, TONSL, SMPD4, TRIM31, NAA35, TERB1, SERPINE1, EPG5, RAB6B, SCFD2, TM6SF1, VAPA, ERP44, KIAA1217, PTPRR,
WDR55, TAOK2, SNPH, ROBO2, ZNF566, ZNF407, STRAP, CCDC180, SULF1, INTS4, GLIS1, CDYL2, CTHRC1, FGFR2, RIPK2, CDH20, TXLNB, BICD2, OR5L1, ATP6V1D, PIK3C2G, HMCN1, AMER3, ATOSB, CYRIA,
ANKRD40, ENTPD7, CAPN7, SYVN1, CLVS2, SEMA6D, H4C9, SSUH2, ABCC1, HOXD8, MYBPC2, ZMIZ1, KCNH4, HES4, ANKRD26, DNAAF1, CSPG4, ALDH18A1, ADAM19, STK39, ZNF365, BSPRY, PTPRJ, ATAD5, ANGPTL6,
ZC3H13, STAT6, KCTD11, TMEM196, SLC38A1, CDH9, ARID4A, FHOD3, LRIG3, DNAJA2, DOP1A, CD68, GSX1, GIN1, FAM184B, TNRC18, MSRA, PCDH19, PRSS55, FPGS, ADAMTSL3, CPA1, BPIFA1, OR56A4, JAKMIP1,
CCDC140, FLII, DDX60L, ZNF526, CEP131, ESCO2, GPT, NFX1, ZNF585A, SSC5D, KLB, TRIM17, ZNF764, B4GALNT4, CTNS, LZTR1, JOSD1, ZNF639, MYPN, TMEM87A, GLI3, ATP2B1, MYO1F, CHST12, FBXO42,
SLC49A3, SMPDL3B, CCDC13, KLHL38, BRD10, MRPL19, LZTS2, CTTNBP2, CCNB2, MFSD8, SIN3A, SRP54, UBE2D1, ZNF839, B3GALT4, HOOK2, ASPHD1, ARPC2, SCNN1B, RPS23, GPR83, TRIM49B, PRODH2, CHAF1A, LIMK2,
CCDC125, CACNB4, NOC3L, SEC16B, COPB2, ZNF507, HPGDS, SDK1, USP10, ATRNL1, ABCB1, RGS22, ZNF257, LRFN4, LPIN1, ZFHX2, ATM, FBN2, UBFD1, ZNF213, DUSP6, TTYH2, ZBTB46, ZNG1A, SMCR8,
UBL7, MTOR, WDR3, DNAAF5, SLIT2, ADGRV1, STAU1, NPHS1, GPRC5B, PGAP6, IL1R2, HLA-A, TTC7B, DNAH2, MOSPD3, IGSF5, TSSK2, SYT3, CCDC24, ADAMTS16, ZCCHC12, BRD3, TNRC6C, PCSK1, SUPT16H,
ZFYVE28, ABCC2, ITPRIP, DKK4, MAGI3, PLEKHA8, RPUSD3, KIR2DL4, MAGEB18, NKD1, RPS6KA4, RLN2, ECT2, ZNF358, THAP9, DGKB, OR1L1, NUP205, RSBN1, MADD, ZNF792, CHKA, LITAF, AMY2A, EIF3C,
KRTAP10-11, ZNF624, NADK2, FOXL2, JAG2, EPHB3, LONRF3, FIGN, FZD7, GOLGA8F, KIF9, TDP1, CAPN5, ITGB4, BCL9L, ZBTB45, COMMD10, ATF6, WDFY3, TOLLIP, GRSF1, MYLK3, HNRNPA1P16, BAZ2A, GALNT13,
NSMF, WWC2, RHBDF1, KRTAP6-3, PMPCA, KRT83, TLE2, FASTKD1, CHRNA2, BOLL, UBAP2, ZFHX3, NUTM2F, C7, FBXL12, RASAL1, MAN2A1, IRS1, SREK1, RGS3, IL17RC, PPP4R3A, FHIP1A, ERCC4, TRPM1,
AQP1, RNF126, NKX1-1, TSSK6, ACVRL1, CHL1, TBR1, GRK7, FHOD1, SLC9A8, MYO15A, ANKMY1, PRG4, COL22A1, LSP1, PHACTR4, APCDD1L, SNAPC5, PITPNM2, ZZEF1, ATXN2L, GLB1, LTN1, ERC1, HERC5,
PHF12, RRAGC, BCL11A, TMPRSS3, NFIX, G6PC2, PDCD10, SMAD6, MYC, EDC4, NOVA1, TMEM150B, ATP6V1C2, PAH, FAT3, DNAH10, RASGRF1, PAK5, DCDC1, CCN3, NACAD, IGFALS, KIAA1671, RNPS1, GOLGA2,
CFAP53, KCNK1, CCNA2, ANKRD35, DES, NT5C3A, TNKS2, CNTN6, GTF2IRD2B, NAV1, TLN1, PRUNE1, ATP6V1F, ZNF384, SAMD9, IQSEC2, OBSCN, CENPO, ACACA, NEBL, ZNF597, CLASP2, NCKAP5, TMEM239, SEC14L1,
TMEM132C, ARMC3, TRAPPC8, VEGFB, LIMS2, SRP72, HSDL2, ELAVL2, VPS13B, ARHGEF11, CTNNA1, EPHA6, FAM170A, THSD7A, RABEP1, KDM4C, BAG4, SETD4, POLE, SUN1, SHKBP1, FES, ANXA13, POLQ, APPL1,
HSD3B2, OR2S2, MAEA, PCSK5, MSI1, PRSS58, KLRG2, GRIN2A, GLYATL2, B4GALT3, POLR1A, ADGRA2, PRRC2A, MKNK2, ITPR3, SLC10A5, NR3C1, PGM2, NXPE3, ADCY8, EPO, HS3ST4, LRRN1, SLC12A9, PPP6C,
RERE, ADRB1, DGUOK, FBXL2, SKAP2, PTPRK, CCDC80, GALNT17, AGPS, NAB1, COL18A1, TFAP2A, ATAD3A, SEC31B, ANGPTL5, SPOP, CEMIP2, TRAK2, COG7, TMEM100, TLR10, STRN3, PHKA1, SPINT2, PRKDC,
NFIC, BCAR1, ANKRD28, ALG2, FAT4, USP5, MCF2L, TLN2, HEATR5A, MAP3K21, BIK, MORC1, RNF121, POGK, COP1, SOX9, SCYL2, TG, KALRN, ITPRIPL2, TPP2, EFNA2, LHX1, MAP3K19, SPSB4,
TEAD2, STAMBPL1, FBLN2, DHX32, KCNH5, HHIPL1, ARHGAP9, TIE1, PANX2, MNS1, AGO1, MRPL30, KIF3C, DCBLD2, MGAT5, ATP5F1B, RNF25, SORCS1, LTBP1, CUX1, ZNF91, MARVELD2, IFI35, CHRDL1, E2F7,
TMEM168, ACSF3, F7, RAD21L1, PSG2, DMBT1, OR2A2, LY6G6C, CFAP46, PKHD1, SPIDR, RPS10, OR13C9, HSPG2, MAP1A, NYAP2, NIPSNAP2, GON4L, MCF2L2, NEK6, ZNF335, NDUFAF1, SIDT2, GUCA2B, FREM1,
MYOZ3, OR51E2, SOAT2, SPTLC3, LAMA5, TRPV1, SEL1L, KIF21A, BOP1, ISM1, CARS1, LRRC3, TRPV4, CYP3A4, SYNGAP1, PARP15, NUP214, MCEE, HADHB, ERCC5, TDRD9, EXTL3, GORAB, HIP1R, ZNF678,
BACE2, THBD, SMG1, CNNM1, UNC13B, OR2J3, KLHL36, ATAD2B, PCDH7, SLC8A3, SH2D5, PGS1, PLIN1, NPC1, MB21D2, SLC12A5, WDR6, GRM6, ACVR2A, GPR37L1, RPTOR, TPM3, SLC35G1, SHBG, OSBP,
FAM178B, CDC40, TBC1D10C, TBX18, PTPMT1, TMEM200A, CAMTA2, CLDN20, RANGAP1, RAC2, MRM1, IL22RA1, FN1, MMP19, RAVER1, VEZT, DOCK9, SLC37A4, LY6H, PTX4, MYT1L, CA10, POLRMT, PLXNA1, HSD17B13,
RP1L1, MYH2, CFAP65, ARG1, TMPRSS7, KATNAL2, ZNF296, UCHL5, LCE5A, INMT, ATXN3, AVIL, TAF4, CLIC1, CCDC66, RIN3, PHYHIPL, CCNT2, VWA8, HAUS6, LGALS3, SLC4A4, ELMOD3, TRIM47, HERPUD2,
SATB2, MVP, ROBO3, NPHP1, GARRE1, EID3, FOXH1, LBX1, LRP2BP, ATP10D, CPT1C, PRDM9, MUC3B, OR6C65, CNPY4, TRNAU1AP, IFT81, MKRN3, FBXO11, TMC7, DROSHA, ADGRF5, ADGRB2, NOTCH1, NOS1,
LAMA1, TRIM2, WDR5B, JAG1, IRX6, GABRA3, IL36A, ATP1A4, MTHFR, NCOR2, LIPC, ADAMTSL1, DCAF12L1, TGM3, FANCM, PPP1R13B, GMIP, HIF3A, ABI3BP, CCDC175, SLC23A1, CREB1, KAT6A, RASGRF2, CD248,
MARF1, PRR4, AFDN, BNIP3, TARS2, HMG20B, KLHL31, UTRN, SLC35F4, VPS8, ZSCAN9, KDM2B, WDR59, CRIM1, ZNF667, CACNA1E, PRUNE2, DGAT2L6, PITRM1, CD36, BTBD2, GLP2R, MCTP1, KANK2, CUL9,
TP73, ADAM15, ADGRE5, ADAMTS8, DMTF1, CREBBP, DNAJC14, ZNF34, TRIM66, DOCK4, OR4C5, LRRC23, SLC29A3, SORCS3, AGBL4, COL6A3, ANKRD13B, ATP11A, TRADD, SRPRA, PSD3, APOBR, SNX20, MTMR14, ABHD17A,
RASGEF1B, ZNF354A, IPO9, KYAT1, SYK, SDCCAG8, RET, ADGRD1, BMAL1, MTFR2, PCDHB18P, SANBR, ADGRA3, RGS2, IGF1R, FLG, TRIM39, OTOP2, VANGL1, CCL3, FAM124B, PLA2G4F, PCSK7, GPRIN1, OR8K5,
PCDHGB4, EPHA7, TASOR, TYRP1, CNOT4, MTA2, CRACD, GOLGB1, DPF3, PCDH10, ODAD3, FRMD6, HK1, APEH, NFKBID, FUT5, LRRC8B, GOT1L1, TRRAP, ZNF711, ASPRV1, RAB25, MS4A2, DOP1B, ZFAT,
CCDC122, DENR, BBS2, EFR3B, ABRA, TNXB, POTEJ, POFUT2, PDE1C, ART5, ARPC4, XRCC1, PALLD, RAF1, TXNDC2, SLC10A1, XPOT, ANKFY1, HS6ST3, FLG2, GABRB3, SVIL, SLC13A3, ADAP1, PTGER2,
HOXD3, TMCC3, CFAP58, TGM5, HOXB2, CPNE2, NACA, CYP4F11, STAB2, MCM3, ICAM1, TIMELESS, TPTE, ZNF831, MEGF10, GMCL1, PNLIPRP1, BRCA1, TMEM184C, RNF5, BLTP3A, ARAP3, ZNF765, TAS1R3, PIGR,
HES3, SRPRB, TMTC3, ADH4, OR2K2, GGCX, CTIF, RPA2, ZNF567, SAG, SAXO6, FAM3B, ABLIM2, ABCC11, HUS1, GCN1, GBP1, STAC3, TSC22D1, B3GNT2, AGR3, SLC67A2, SYNPO2L, IFT74, VSIG4,
METTL5, ADAMTSL4, UBR2, SEL1L3, RARA, CYP4F3, ODF2, FCRL5, ZBTB22, SACS, PIK3R3, ANKS1A, CXXC1, KRT33A, APCDD1, TRERF1, DPY19L1, AGL, KPTN, CNTNAP3B, NCK2, SRY, MUC2, PGK2, NR2C1,
DDX19A, REV1, LMBRD1, PIGQ, IKZF2, PDGFRB, SEC24A, CD80, KAZALD1, ELAPOR1, SOX6, GRIK3, AP2A1, KREMEN1, ITGB3, VTN, SEC63, LRRK2, PPP2R5E, MUC16, LNP1, DRC11, ZC3H4, ACSL1, NELL2,
FNDC4, H2AC1, PPIP5K2, BHLHE23, MCOLN1, RAB32, COL11A1, MDH1, PLK4, SORL1, ABCA6, BLMH, NDE1, EPB41L4A, SLC44A2, PLXNA4, IPMK, VPS29, UCK2, ZFR, PLD2, NAB2, FCHO1, WDFY1, NEURL2,
KIRREL3, POM121, CELSR2, FURIN, FOXF1, ARHGAP30, S1PR3, THRAP3, TROAP, RTN3, LIG1, TTLL5, MCM3AP, ZNF445, SPRED1, DSG4, DOCK8, AMBRA1, TSPAN33, TRAF5, NRP2, NPHP4, DENND2C, TJAP1, ZP4,
SLITRK4, TPCN2, RP1, UBN2, ANK3, IGLL1, CAPN15, COLGALT2, SAMD3, LRRC7, CCR1, RIC8A, LYPD4, PROX1, PTPRA, CRYBB1, HS1BP3, SLC38A10, CGNL1, PDZD2, EPHA10, PHC2, HCN4, ATN1, ZFP14,
WDR35, XXYLT1, SLC25A47, PIGG, BRSK2, OGFOD1, FAM13B, MET, ITGAD, TRUB1, ACP4, RRP12, AP1M2, CNR1, C3, NFU1, CACNG2, HLA-F, RGPD4, CLCNKB, CCDC81, KRT73, NEUROD6, TGM6, NUP133,
WNK1, TMEM50B, TNFSF13B, MROH7, MAP4K4, OR10H2, SLC26A9, BHMT2, DISP1, MYOCD, ACTR2, CDH12, STMN3, HERC2, MRPS9, USH1C, CHML, HYOU1, BCOR, NEU4, HOXA6, GIMAP6, C1QTNF5, TINF2, TFAP2D,
RBM25, RBM19, ITPKC, VCP, TMED10, ESF1, HFM1, LMO2, SERPINA12, ADAMTS12, FRMPD4, PPFIBP1, HOXB9, JAM2, UQCC1, COPS3, CDH24, AKAP13, ERGIC3, COL24A1, GPR155, NDUFA10, EML3, NOMO1, EHF,
TCTN1, LRRC32, NOL8, DSCAML1, SLC4A9, ASPH, WDFY4, TCF3, SLC38A8, RANBP17, TUSC3, MCM4, GRK4, ALOX12, LIN37, TAS1R1, DCHS2, EPHA1, HBD, CEP135, PAPSS2, MAP3K11, KCNH8, RNF103, C3AR1,
MRPS27, SLC35E4, CFTR, MINAR1, SCARA3, IFIT3, GIPC2, PIDD1, KCNA3, NDUFAF4, SZT2, TRPC1, SHANK1, NUDCD1, TRIM23, OVCH1, NDOR1, CEP68, PIK3CB, KCTD19, SFRP2, KYAT3, CDC73, TRPV6, ZAR1,
WDR13, ZNF80, RETREG2, LIPM, ZNF628, IQGAP1, BLOC1S5, TCF25, COPA, TIMM44, BFSP2, SH3TC1, ITGAX, CRAT, FIBP, MYBL1, HACL2, PIKFYVE, GRM8, GOLGA5, PI4KA, PDGFD, ZNF383, SLC13A2, MEIS2,
CDK5RAP3, SIGLEC16, OR5AK2, ZNF367, BMPER, CPNE7, EPHA3, RUNDC3A, PRP4K, ITSN1, PRKACA, STAG1, S1PR5, RPL37A, KIF1A, COL5A1, OSBPL7, PLA2G6, GBE1, ZNF418, TMEM123, NPAT, EPHA5, TNIP2, NECTIN3,
ALDH3B2, MIOS, TMEM223, RASGRP2, SDF4, CFAP251, UBTF, CAND2, RNF138, MICAL2, ATP6V1B1, MFN2, UHRF2, HSPA5, SIK3, KIF27, ZNF160, PKD1, AKR1C3, TCERG1, COL27A1, TRANK1, MAP2, ACVR1B, TMEM214,
ATOH1, GLYAT, SLC47A1, PKNOX1, DISP2, HYAL4, NIPA1, ACTN1, KRT38, NLRP3, PRKCD, INF2, DNAJC10, ABCG5, CKAP5, ZNF467, TET2, ACAD10, ALS2CL, EIF4G3, DMRTC2, TNPO2, HDAC4, WNK2, DOCK1,
AFF3, MTUS2, KIF6, MYLK4, DPEP2, SLC17A6, MECR, FCRL3, KSR1, JAK2, TLR6, TRPS1, TFEB, DLL4, CACNA1H, PRAMEF2, EPM2AIP1, TGFBI, CDC25A, UBE2L3, OBSL1, DSG3, ACTN2, HGFAC, NIP7,
CPXM1, PLD1, LYAR, PM20D2, ASB17, HK2, CEP192, HSH2D, TNK2, POTEC, SIM2, HSF4, EML6, SLC45A3, TTC16, BAHD1, ZNF516, CEP250, CACNA1S, HOMER2, LRRC4B, CDK15, DNER, RNF141, THBS4,
MORN1, MX1, DNAH5, RSPH1, NFATC1, JARID2, IQSEC1, CXCR2, MXD4, POLH, PLCE1, ZBTB7A, GAL3ST4, NF1, CHTF18, HTR2C, CYP20A1, MYOF, ITGAV, ENOX1, TICAM1, ERBB2, CDK19, MLLT1, LECT2,
OTOG, ANKRD30A, DNAH17, NEFH, OR4E2, CDRT15, CASP9, CDK5RAP2, GINS2, CCDC102A, ANKRD31, PTH2R, SMC6, CLIP3, PER1, KHDRBS1, HPS5, ERN2, FRMD4A, IHH, SOD2, FAM184A, LENG9, ZBTB17, GPR151,
PCDH15, CALR, CRYBG1, PAX8, UBR4, BLTP1, CASQ1, NCAM1, MAF, CKAP2, CLUL1, INPP4B, H1-2, ZNF90, A1BG, HIP1, TMC5, SLC25A19, SDHA, CCDC152, STK38, BAHCC1, HMGCL, SOWAHC, ZNF558,
GPR45, PCLO, TMTC2, TYW2, PCDHGC5, TENM2, CASD1, KLC2, MUC17, SLC6A19, ZSWIM8, NPAS2, CCBE1, RBM6, XAB2, AMN1, MAP3K4, CDH22, TNFSF8, USP9X, DHX29, CERS6, ZNF609, H2AC7, SLC24A2,
CLGN, ABCB11, IGF2, H2AC11, USP3, SETD5, FBXO7, HABP2, FARP2, TOR2A, RNF213, CTDP1, FMO3, NR4A3, DIAPH3, ECPAS, TEAD3, TOM1L2, CNGB1, PIGZ, IBTK, MRO, USP40, FANCA, OR2T12,
USP32, THSD1, COL4A2, PCMTD1, ACAN, AGBL2, OR51F1, PRR14L, ADRA2A, ZIM3, REEP6, SPEG, UNKL, PLEKHA4, BICRA, DTX2, ZNF451, POC1B, LATS2, PDE3A, FKBP6, LIN7A, EVI5, ANKK1, NLRP1,
CRTAM, LRRC49, LCN1, TRMT1L, CLIP4, SLC34A2, PAQR9, KSR2, SPTA1, ZDHHC19, MT1X, TUBG2, ZNF670, FCN2, PCDHB12, NLGN4Y, DCAF1, EIF2S1, TTC38, SMOC2, CDC42BPG, NRAP, ARHGEF5, UGGT1, LAMA3,
VPS16, SYNJ2BP, GPR156, TTK, KRT33B, KCNS3, DPY19L3, YEATS2, ITGAE, ADGRL3, CHD8, NCOA6, EFNB2, MPDZ, ALDH1L1, KLF4, AKAP8, GLI1, ITIH1, NEK1, LOXL4, ADGRF4, MIB1, LMTK3, KLRK1,
RABGAP1L, SLC9C2, KIF26B, SCAF8, DAXX, NEFM, PCDHGB1, ARHGEF40, RYR1, TTC9B, WNT16, TRPC3, PCDHB13, COL7A1, FNDC1, SULT1A2, ETV4, USP17L2, TTYH3, PDHB, KRT27, HSD17B11, CDON, ADAM29, MYO5B,
RPUSD2, HTRA4, BIRC6, SNTA1, NAXE, PDZRN3, ZNF202, DAGLA, H2AC17, MAP3K1, AFF1, VGF, OGDHL, KRTAP10-7, C1QL2, TP53, GYS1, CELSR3, SIPA1L1, FMN1, CCDC57
